Increased circulating N-acetylaspartic acid concentration
Homo sapiens, Human Phenotype Ontology gene annotations

Concentration of N-acetylaspartic acid in the blood circulation above the upper limit of normal.

Identifier: HP:0032273
Synonyms: Increased circulating N-acetyl aspartate level; Increased circulating N-acetyl aspartic acid level; Increased circulating N-acetyl-L-aspartic acid level; Increased circulating N-acetylaspartate level; Increased circulating NAA level
Parent terms: is a Abnormal circulating proteinogenic amino acid derivative concentration

Genes with this phenotype in their diseases (1):
- ASPA (aspartoacylase): Canavan disease (OMIM:271900)
